# trochlear nucleus

Organism: Mus musculus (genes given as human orthologs)
Source: Harmonizome dataset Allen Brain Atlas Adult Mouse Brain Tissue Gene Expression Profiles
Set type: tissue
Association: gene-tissue associations by differential expression of gene across tissues
Measurement: gene expression by in situ hybridization

Nucleus in the midbrain at the level of the inferior colliculus near the midline, containing the motor neurons giving rise to the trochlear nerve, innervating the contralateral superior oblique extraocular muscle of the eye (Brodal, Neurological Anatomy, 3rd ed, 1981, pg. 533). (Uber Anatomy Ontology, UBERON_0002722)

High expression (664):
HTR1A, ESR2, CPA5, TUBB3, BBX, RIT2, SCG5, FDFT1, CNTN1, LSR, SLC6A4, HK1, RABAC1, AP3B2, HDAC6, HPS1, ZW10, TMX3, SLC17A8, RPS17, MANSC4, CEP43, RCAN3, CNTNAP3, PSME1,
NME1, SERGEF, PGAP1, SLC22A3, SPG7, SLC35F3, KLF11, GCH1, VWA5B1, TPH2, NOP10, CSDE1, ATP6V1E1, PFDN4, ERAP1, FANCL, AP2A1, PSMD1, HSPE1, EN1, CLCN5, FGD5, PQBP1, TJAP1, PMM1,
KCNK7, CRYBA2, PLEKHG4, ACACA, DTNA, FLII, EIF4A2, RCAN2, C16orf46, DYNC2I1, SLC5A7, PAFAH1B3, HTR2B, RNF170, NOP56, SRSF10, PHKG2, MRPS15, CDHR2, GALNT4, KLC1, RPL10, NCAM1, PSMA6, PCDHAC1,
COL4A2, CMTM2, SEC24A, TRAPPC11, MVK, RLIM, IFT46, FNDC10, TRIM47, PDE3A, ACP6, UQCRFS1, BPNT1, HSDL1, TMEM126B, ARFGEF1, MTPAP, MCRIP1, MOSPD2, LRRC41, DUS2, OSBPL9, SNX6, CEP162, KIF3A,
NXF1, CFI, ANGPT4, AASDHPPT, PUF60, TRMT112, CHPF2, MCEMP1, RNF34, HPF1, ASL, RIMKLB, TBCD, TMEM185A, LOC728392, SUPV3L1, MGRN1, NAV1, NSUN3, ZCCHC17, AGR3, DACH1, CRAT, MORF4L2, ACTR10,
SLCO3A1, EXOC4, ASB5, IRX3, FAIM2, ACAT1, SLC7A10, DDC, SLC10A2, UGDH, NUP98, PSME3, IER3IP1, GRIP2, MVD, HSD17B6, METTL27, FAM184A, ANTKMT, PSMB1, PRP4K, GORAB, NLGN2, GIP, LRRC38,
MEPE, RAC3, DISP2, AGO2, ATPAF2, TMEM175, MAN1B1, NOP58, STARD13, ARHGAP12, GAB2, DNAJC12, RPAP1, SRP19, CCT5, CDK14, EXOC5, DLL1, PEA15, ADAMTS10, ELOVL6, RTRAF, ZNF76, PTPN11, GLG1,
FAM8A1, TAS2R42, GALC, ASNSD1, DNTTIP1, AIP, LANCL3, PNPT1, PIN1, CERCAM, ARHGEF6, SYNC, DNM1L, PTOV1, PTBP2, MSANTD4, PGRMC2, SLC22A17, RABEP1, PRKRA, SNRPN, EEF1A1, SPOPL, CERT1, CFAP36,
RAB3GAP2, NUP214, STK25, CDAN1, CHUK, DPM2, LNPEP, BEGAIN, ACLY, NTN3, CCL28, PDILT, TMEM74, COQ6, MON1B, ATG9B, BACE1, TNS1, CCDC184, TAAR5, ATAD3A, CBLN4, FAM169A, UBQLN2, CPVL,
COX14, ADCK5, TET2, DAP3, PRKN, GYG1, DMP1, SIRT4, CDYL2, AURKAIP1, GNPDA1, CXCL2, MAFG, HSPA4L, TRPM7, SLC6A15, WNT5A, SNRPD3, PRXL2B, COL4A1, DENND1B, MIS18BP1, TMEM179B, ADA, LRP1B,
BEND7, ESRRB, ZBTB2, ARHGEF11, ATG5, AMPD3, AP3D1, HEBP2, XBP1, SLC35E3, LRRC47, MLLT11, HPRT1, AKR1B1, PLA2G6, ABAT, ADAM20, CCT3, MBOAT7, OSCP1, S100A10, RFLNB, VCP, NCAPG, MRPL22,
EVA1C, SCRIB, HIF1AN, STC2, SH2D7, LMF1, ATPSCKMT, AS3MT, APOL2, HCRTR1, CYP51A1, MAOB, RUFY2, PBDC1, ITPRIP, XRCC3, SEC23A, ADCY2, MAP1B, UBA2, AVL9, TBCE, CLTC, SLC9B2, GGA2,
PEX7, SMG6, ZNF804B, LNPK, WWP2, DAPK3, FLYWCH1, NHS, MAST1, CLPS, TSPAN6, CLEC1B, SLC22A25, NDUFA1, RUNX1, GPR75, PGM1, NAP1L3, PALS1, LHX4, SLC16A5, CASTOR2, TMEM41B, ATP13A1, HAUS4,
MXD1, CNNM3, APEH, ITGAD, GLYR1, ZFC3H1, TARBP2, PSMA5, MAP2K2, ZNF266, RPS27A, COPS3, CAPZB, FH, SYNJ2BP, FAM3C, LIPH, CCDC28A, DYNLT3, SIGLEC1, TUBD1, NBR1, MAPK8IP1, RAD51, ATG12,
M6PR, TOM1L2, GP1BB, SLC71A1, PFDN1, TANGO6, COQ4, CYB5B, OR10W1, DRAP1, MANBA, C10orf90, RGS2, SLC18A3, PAK1IP1, COA3, PALM2AKAP2, CNTNAP2, MYO15A, C4orf46, KIF2A, DOP1A, CORIN, POLL, MGA,
BBS4, PADI4, GOT1, NAALADL2, KAT2A, FAM193A, TSC1, NCAPH2, TRAM1L1, C19orf44, NFS1, PPM1N, RPS10, PPP2R1A, SLC39A7, SLC10A4, RBPMS2, VPS26C, RAB11A, CUBN, ATP6V1G1, ATXN2, YWHAZ, AMIGO1, CUL4B,
CIDEB, LRCH2, OR4N5, COX4I2, DPYSL2, TG, HSPA12B, DCTN2, WDR48, SPRYD3, RBFOX2, FXYD4, CRADD, ZNF208, ONECUT2, AMN1, NUDT11, SPINDOC, NUDT22, CGREF1, JMJD4, MEI1, PSMG1, LAX1, TMEM33,
CACYBP, CIC, TELO2, AMTN, HDAC3, KLRD1, CREBRF, LDHD, ZNF665, PSMB2, TTC12, C9orf72, MRPL35, RPL12, AGRP, RAB21, TNFSF13, COPS6, CMAS, PDHB, PPP1R3D, PODXL2, PANX1, TXN, TRIM14,
PIK3C3, EIF4B, ZNF384, BCL9, SNRNP48, RTF1, ENSA, STON2, ALG14, EXOC1, IPO4, RB1CC1, EFCAB5, STX3, IDUA, STAT2, MAOA, PANK4, MRPL54, ADAM21, IFNGR1, COPS5, SNRPD2, PGAP6, PIM2,
SBK3, A1BG, PARP4, CCDC89, SHARPIN, COLGALT1, MYOM3, EVA1B, SLC18A2, LRCOL1, ANKRD6, CLVS1, ASPSCR1, UTS2, CHODL, AP3S2, KLHDC2, PREB, GGPS1, TMEM179, CGA, MRPL46, TNFSF8, SLC44A2, UBP1,
ZSWIM8, ICMT, CTTN, LCTL, LTAP1, HELT, EMC8, RECQL5, PRRC2C, AP3M1, POU2AF3, ADAMTS6, TRAF3, ANKS1A, SPACA9, TIMM8A, PMVK, PGD, ITFG1, CACNG4, CHDH, PRORP, ATP5MC1, RAB9A, ACSL4,
RALBP1, PPARGC1B, ZFHX4, CLPTM1, CTHRC1, SCRT2, INSIG1, SOX15, SMYD3, ZBTB7B, NECAB2, TP53, VPS35, MAEA, SLC9A7, GREM2, PAX5, STK33, EMP2, OLFM4, WDR74, CASQ1, STARD10, PDGFRL, NFKB1,
GZMK, EDEM3, KCNK9, VAT1, GABRA1, LYZL4, PELO, CPT1A, TLE5, OR13C8, SLC30A9, P4HTM, RNMT, DDX39A, OMD, WDR75, DDHD2, OR8I2, FAN1, ARHGEF10L, WDR64, EVL, OR2B11, PDE7A, TMEM87B,
TBC1D31, CDH22, ZNF559-ZNF177, P4HB, MTERF3, DDAH1, G6PC3, CLCN7, HSPBAP1, ATG2B, GNL2, ITSN2, ISCA2, ADH4, ACRBP, ASAH1, EIF3L, COL25A1, VGF, SLC37A2, SYP, PGGHG, DENND3, TBC1D9B, LUZP2,
JADE3, WNT16, RRAGB, RPL5, LARP4, COMTD1, FCHSD1, ATP6AP2, RAB22A, CCNE1, SLX4IP, ABCD1, SPAST, RPL37A, HAUS6, MAPT, SYNJ1, BRF2, C7orf25, SDHD, VPS33B, ATG2A, IGDCC3, CYTIP, TRPC4AP,
N4BP3, THAP4, CHAF1B, BBS7, ROPN1L, COQ9, USP14, CKLF, IQCH, CD72, BCAT1, RHBDD1, PACRG, PPTC7, BAP1, ZFP2, NPLOC4, CTPS2, CASC3, RBM4, UBXN7, PHPT1, GPR179, RAD9A, MARCHF7,
UCK1, GNG2, PFKFB2, OPRL1, RPL7A, KPNA3, ZNF641, PDE5A, ALDH6A1, RPS14, TRMT10B, CUL9, GNPTAB, STIP1

Low expression (464):
MYBPC2, HNRNPA2B1, ABHD16B, NIPAL1, SLC15A2, COXFA4L3, ATP23, RFX2, ACTN2, NALCN, TMEM42, UGT1A4, LKAAEAR1, IL24, GCAT, PARP9, RNASE10, C1orf146, CHRNG, PPP1R3A, METTL22, SP7, INPP5D, PAPOLB, PHKG1,
CLPSL2, C2orf80, PIERCE2, AMBRA1, IL17RD, HEYL, UBE2W, RGR, FBP1, VEGFC, CTSW, HAL, C1orf53, ZNF605, UGT2A3, SP6, HYCC1, OR11A1, HTR7, ANKDD1B, AXIN2, GCC2, RGS19, SLC4A11, CFAP52,
CDH26, ISX, IL17RA, DHX33, GLIS1, REM2, C5orf47, ARHGEF26, ORC1, ELOVL4, ANKAR, CCDC12, PCDHGB2, KCNS2, TMEM132D, RDH5, ITGB3BP, ZCCHC8, TEX12, F10, HLF, PHF21A, PODN, FAF1, HOXB3,
ACSS3, RBM20, PRKD3, FBXL18, RAB5IF, OR6B1, PHYHIP, CIMIP4, HOXC5, CALHM4, BRIX1, FOXO1, MAJIN, RAPGEFL1, STK11, WWC1, ZFYVE26, MAP3K1, NANP, FGL2, ATP6V0D2, ESS2, GUCA1B, FOXC1, RAB32,
TRDN, F2, BTBD9, MTX1, MFAP4, HOMER3, WDR41, LOC100129520, BTNL2, ECM2, ZNF287, TSPO2, SEC14L2, TRPM8, SORCS2, SOST, CCDC80, ADRA2A, ORC5, ITM2C, LCN12, SMARCE1, DAB2, KLHL28, MEF2D,
PARD3B, CDKL3, ARHGAP15, NEUROD2, PLPP6, IL1A, PTGDR2, NXNL2, MYLK4, ABHD17C, IL25, RFC4, TMEM164, CYB5D2, PLA2G4D, CERS6, IDO2, TNNC1, SERPINA6, PTGR1, CCL11, ALG10, PLAT, SCAMP4, ITGA5,
MRTFB, FNDC3B, TAL2, SPATA2L, SLC17A5, SYCP1, LLPH, PYCR1, PPP1R26, ZNF14, YIPF4, FADD, CRTC2, LUM, ADAMTS15, INF2, CCDC182, CREB3L4, TAAR2, ASXL3, PRELID2, NOX4, PLXND1, PSIP1, HIP1,
PTK2B, PLCH2, NAB2, SFTPA1, PTBP3, ATXN1, WDR62, CFAP126, LRP2, IL31RA, SLC25A21, JARID2, HHEX, FAM90A1, DNAJB11, ITPRIPL1, RAB19, NOAZFP, ZNF22, TMEM220, DNASE2B, TMEM88, HYAL3, FAABTP, ZHX2,
USP1, FBXO22, THAP7, CCDC181, TNNI2, MOCS3, CCDC14, SIGLECL1, CDC20, MTA2, TSSK2, NLRX1, ESRP2, SPATA46, FTSJ1, KRT31, RBCK1, XYLB, ITPRID1, QRFP, NAT14, ALOX5AP, SSMEM1, LDB2, TIPE2,
OPTC, RUNX1T1, TREH, ZMYND10, TNFRSF1A, LYRM2, HSD3B2, SIL1, POLR1F, REEP4, PKD1L3, RBP1, FBXL5, STON1, SALL1, MPIG6B, PRSS23, SMIM3, GCM2, SDR42E1, EMILIN1, CRB2, SUGT1, SLC25A45, ETFBKMT,
GPR15, ESCO2, SLC26A11, FRAT2, PNRC2, NIBAN2, NRN1L, GRIA3, TCAP, PP2D1, NR4A1, GATB, SPTLC3, PLEKHF1, MAML3, MMP2, DMRT1, TSLIG3A, RRP36, HEBP1, SOWAHA, HMX2, IQCC, HOXC10, DEPTOR,
PKHD1, RALY, DOCK8, STEAP1, KCNIP1, TRDMT1, CALML4, SH2D4B, DDN, AMDHD2, BRPF3, CNKSR2, ADGRG7, APBB1IP, LPAR4, RNF182, MRPS21, TRIM54, FMOD, GYPC, NFXL1, PPP1R3C, UBE2C, IGF2BP2, ACTRT2,
SERINC2, NCOA2, DIRAS2, HYLS1, SLC38A11, HNF4A, TP53I11, ZFP36, PTN, C9orf152, EIF4EBP2, C8orf33, CD22, EPPIN-WFDC6, DVL2, LARP4B, CYREN, CCDC125, CCHCR1, TEX55, AP3S1, ADRB2, LOX, APOF, TXLNB,
KRT8, RAG1, TOB2, ICAM5, ATP6V0E2, PLSCR4, HHIPL1, GZMH, ANGPTL2, ADGB, RAB40B, KCNH5, YOD1, ITIH2, SNUPN, TBX19, NFIA, KCTD17, SMIM24, VANGL1, FAM221A, CACFD1, SLFN12L, CETN1, IFT172,
SLC31A2, HSD3B1, ARFRP1, KLF3, H2AC25, GSN, MAGI2, MLEC, TMEM37, RSPH6A, H1-0, FAM171A2, IQGAP3, RIPOR3, TMUB1, TUBAL3, CYP3A5, GEMIN8, DNAAF19, SFTPD, GTF2F1, ITPKA, ADGRE1, BLM, C8orf74,
ROR2, IKZF5, CCN5, GMEB2, BRWD3, DELE1, SRPK3, THBS1, ECM1, ATXN7L2, NMI, NR2C2AP, SLC30A1, GSTM5, MATN2, LIMD2, MYH3, MAD2L2, GULP1, DCUN1D3, MYO1A, ZBTB10, OXGR1, XPOT, CITED2,
PROS1, FBXL20, SMARCAD1, GJA3, ACSS1, RGS4, LSM11, CYSLTR2, STRA6, PIGQ, MET, MPG, FNDC7, TEKT3, CBX4, AGPAT1, EGR1, SYNJ2, CMTM7, GFY, RASL11B, B3GNT2, TOX3, SPHKAP, DCPH1,
NMRK1, DIDO1, NAAA, ZNF613, TAF4, DUOXA2, SPOP, CEP95, SULT1B1, SEC14L3, INO80, RIPOR2, BLVRB, TICAM1, PCDH20, ELOVL3, BPIFB2, UGT2B10, CAPG, RNF146, CCRL2, MRPL27, BAIAP2L1, TSSK3, TMEM215,
APOA4, TNC, ARSJ, MTMR2, HSPG2, SUGCT, ITGA8, STKLD1, F11R, NUDT9, BCL9L, KRTAP13-2, TMEM177, C6orf163
